Organism: Danio rerio
Source: FishEnrichr library GO Cellular Component 2018
Set type: genes annotated to a Gene Ontology cellular component

Genes (11):
p2rx7, p2rx3a, p2rx4b, p2rx1, lemd3, p2rx4a, p2rx5, p2rx3b, p2rx2, p2rx8, nnr

Set: integral component of nuclear inner membrane (GO:0005639)
